Organism: Homo sapiens
Source: DoRothEA, low-confidence levels D and E
Confidence scale: A (highest, curated) to E (lowest, predicted from motifs or co-expression)

Confidence E, positive mode of regulation (436):
ZNF311, RYR2, BUB1, THOC2, UBAC2, C1S, RLN2, STAP1, TIRAP, NCOA3, CREBZF, GEMIN8, PPP1R12A, RIF1, UGP2, GPR137, SMYD3, PDS5B, TEX38, EDRF1, GNAT3, SUPT3H, UBR3, ASB10, SYNPO2L,
C1QTNF9, PCDHGA3, UXS1, ITGB1, DNAJC16, TNFRSF9, DDX60, NFE2L1, QTRT2, CHTOP, CATSPERB, CERS5, TNRC6A, MARCHF9, SIRPB2, UTY, UTRN, FOXP2, GLO1, SLC25A25, ZNF431, CLDN16, RNF149, WDR35, PDHB,
ATP6AP2, IFT70A, DSE, MSI2, MEIS2, FRG2, ACAD10, ZNF280B, NHLRC4, CALCRL, NF1, TRIM58, TSPAN33, FABP6, SCN1A, AMPD2, FKBP2, ZNF714, VPS13A, SGCG, LIPC, HEY2, TRAFD1, LTBP4, CST5,
SOX5, GPRC5C, KMT2E, BCORL1, SUGP1, LCMT1, DENND5A, PCDHGA7, MYO3A, LGALS12, PAPOLG, RBMY1F, TMEM126A, PRKAG1, PRPSAP2, ZNF99, SDR9C7, COL5A2, CHRDL2, MMP8, CHD7, HMSD, NSD1, FCER2, DIPK1B,
GFRAL, RAPGEF6, DEFB107B, ZNF729, MORF4L2, MYOCD, FIP1L1, TACC2, OVOL1, ZNF573, RGS12, TMEM255A, AMELY, CFAP47, IFNA7, OR8G1, ATP1A1, MAP3K7, FRYL, NKX6-3, NLGN2, CPED1, JAZF1, LIMS1, TNIP3,
SP8, LARP4, GORAB, KRTAP17-1, CLCNKB, TMPRSS15, AGPAT5, MRPL38, OR5AS1, SVIL, OR5H6, SLAIN1, CCDC81, NRXN1, SLC16A2, SLCO1B3, PPP2R5E, OR8A1, SLC12A8, OR2M5, KLF7, ANKRD18A, FRG2B, OR5L2, ZGRF1,
PLEKHS1, SLC1A6, SCN11A, OR5P2, KCNIP2, ZNF559, PABPC1L, MFN1, C3orf52, LYG2, DST, DHX15, MICAL3, DEPDC1, PAQR3, CPSF4L, MDGA2, SOX4, NUP98, TMEM247, RASGRF1, SLC10A6, CDKAL1, POU2F1, EHBP1,
ITGB3, RABGAP1L, KIF3A, PTPRR, COL14A1, NADK2, RAD1, CEP120, PRKG1, TFIP11, PLXNA4, PLAG1, SEC23B, SEC63, POT1, OR5L1, DIAPH3, OR13A1, MAP7D1, FREM2, OR6M1, TBC1D4, RIOX2, OR52I1, PCDHB12,
NOXO1, PALLD, NR0B2, ZNF680, PDE4B, NAIF1, ANKHD1-EIF4EBP3, PIGQ, EID3, SUCLG1, DDX42, GNAS, CNPY4, RBMXL2, IL6ST, BBS1, SEMA5B, OR1B1, EGFLAM, EIF2AK4, GPR176, NPAS4, GFI1, KCTD3, HNF4G,
BBS2, SLCO1B1, CLPSL1, CFI, ADGRL2, MYC, ACOT2, USP30, NAV2, PPFIA2, SENP2, RBSN, TAF6, ZFP64, UGT2A1, TRIM49B, MAST4, ABCB5, MMP3, LIX1, OR8U1, CLEC2D, CEACAM21, MKNK1, RFXANK,
GSPT2, ACAD9, CER1, MLF2, ITGA6, THRA, PLAU, CCDC14, C21orf91, TMC1, RP1L1, RGS6, UFM1, ADIPOR1, CLTA, RNF20, NPY5R, SLC15A5, CDH20, SLC7A3, KLHL34, CTNNB1, SLC18B1, TRMT2B, CEP128,
VTCN1, IDO2, KRTAP2-4, DNM3, CHRNB4, PRUNE2, FAM43B, SLC35B4, GHR, SLITRK1, PRKCH, SCAF4, SPMIP8, ECT2L, FOXP1, SEMA6D, CAMK4, AGMO, UBR2, ARID3B, ESRRG, SMAP2, RAB3D, ZNF300, UMODL1,
HLF, PHF20L1, RCC2, CABYR, CYP8B1, WHRN, KRT28, CDC25B, DHX32, CGA, KLHL12, CLINT1, ITGAV, ACSL5, GBE1, FADS1, THTPA, ERBB4, ADAMTS3, TAOK3, STPG1, NCK1, OGDHL, HEXIM2, PYGM,
DOCK7, DDX11, GNL3, TNFSF15, NEMF, RBL2, MLXIP, BRCC3, ACER2, RBBP8, LARP1B, PPEF2, ARMCX5, RBM34, RC3H2, SELP, RBM33, ITGA5, TMEM165, SLC13A3, LMNTD1, MCM7, USP34, FNBP4, DEDD,
CUL2, C11orf42, ELMOD1, TCEANC, IPCEF1, GARNL3, RSF1, NRG4, NOP14, C8orf34, PTPRC, MEI1, JADE3, ENOX2, DDOST, BPY2, FEZF2, GPHRA, ZG16, SLC35G1, DHX9, SERPINB9, OR5T1, DIP2C, SNAP91,
ANKHD1, TRAPPC13, OR2M2, KRT71, PPP6R3, CDH6, TMCC1, RUNDC3B, FZD6, LMO1, MIDEAS, SLC12A6, BTBD7, TAFA1, PDPR, FAT3, GAPDHS, LRFN5, GNS, CSNK1A1, IDE, PARVB, CRNN, UNKL, ARPP21,
UGT8, SEMA3D, PBX3, FMN2, EFCAB14, RCAN1, HECTD1, BTBD3, ENY2, CSRP3, NAXD, OR13C2, ANP32E, TRA2A, TMEM263, CSTF3, ARHGAP32, HSD11B1, IFI6, IKZF3, CCNB3, HRH2, FGD3, MAP4K5, NT5C3A,
PPEF1, TPM3, UQCRB, FRG2C, FLG2, PRSS1, EDA, ZNF365, LNX1, SNX16, GLYATL3

Transcription factor: HOXD3 (homeobox D3)
